GO term: alcohol dehydrogenase [NAD(P)+] activity
Species: Mus musculus
Database: Gene Ontology annotations
Description: Catalysis of the reaction: an alcohol + NAD(P)+ = an aldehyde or ketone + NAD(P)H + H+.
Identifier: GO:0018455
Parent terms: is a oxidoreductase activity, acting on the CH-OH group of donors, NAD or NADP as acceptor
Child terms with annotated genes: alcohol dehydrogenase (NAD+) activity (41); alcohol dehydrogenase (NADP+) activity (43)
Aspect: molecular function
Evidence codes: IEA electronic annotation; ISO sequence orthology

Genes annotated directly (2):
- Cbr1 (carbonyl reductase 1): enables, IEA
- Dhrs4 (dehydrogenase/reductase 4): enables, ISO

Further genes annotated to more specific terms (64):
- Adh1 (alcohol dehydrogenase 1 (class I))
- Adh4 (alcohol dehydrogenase 4 (class II), pi polypeptide)
- Adh5 (alcohol dehydrogenase 5 (class III), chi polypeptide)
- Adh6a (alcohol dehydrogenase 6A (class V))
- Adh6b (alcohol dehydrogenase 6B (class V))
- Adh7 (alcohol dehydrogenase 7 (class IV), mu or sigma polypeptide)
- Adhfe1 (alcohol dehydrogenase, iron containing, 1)
- Akr1a1 (aldo-keto reductase family 1, member A1)
- Akr1b1 (aldo-keto reductase family 1 member B)
- Akr1b10 (aldo-keto reductase family 1, member B10)
- Akr1b7 (aldo-keto reductase family 1, member B7)
- Akr1b8 (aldo-keto reductase family 1, member B8)
- Akr1c12 (aldo-keto reductase family 1, member C12)
- Akr1c13 (aldo-keto reductase family 1, member C13)
- Akr1c14 (aldo-keto reductase family 1, member C14)
- Akr1c18 (aldo-keto reductase family 1, member C18)
- Akr1c19 (aldo-keto reductase family 1, member C19)
- Akr1c20 (aldo-keto reductase family 1, member C20)
- Akr1c21 (aldo-keto reductase family 1, member C21)
- Akr1c6 (aldo-keto reductase family 1, member C6)
- Akr1cl (aldo-keto reductase family 1, member C-like)
- Akr1d1 (aldo-keto reductase family 1, member D1)
- Akr1e1 (aldo-keto reductase family 1, member E1)
- Akr7a5 (aldo-keto reductase family 7, member A5)
- Aldh3a1 (aldehyde dehydrogenase family 3, subfamily A1)
- Cbr1b (carbonyl reductase 1B)
- Cbr2 (carbonyl reductase 2)
- Cbr3 (carbonyl reductase 3)
- Dcxr (dicarbonyl L-xylulose reductase)
- Dhrs1 (dehydrogenase/reductase 1)
- Dhrs2 (dehydrogenase/reductase member 2)
- Dhrs3 (dehydrogenase/reductase 3)
- Dhrs7 (dehydrogenase/reductase 7)
- Dhrs7c (dehydrogenase/reductase 7C)
- Dhrs7l (dehydrogenase/reductase 7 like 1)
- Dhrs9 (dehydrogenase/reductase 9)
- Dhrsx (dehydrogenase/reductase X linked)
- H6pd (hexose-6-phosphate dehydrogenase (glucose 1-dehydrogenase))
- Hsd11b1 (hydroxysteroid 11-beta dehydrogenase 1)
- Hsd17b10 (hydroxysteroid (17-beta) dehydrogenase 10)
- Hsd17b13 (hydroxysteroid (17-beta) dehydrogenase 13)
- Hsd17b6 (hydroxysteroid (17-beta) dehydrogenase 6)
- Hsd3b1 (hydroxy-delta-5-steroid dehydrogenase, 3 beta- and steroid delta-isomerase 1)
- Hsd3b2 (hydroxy-delta-5-steroid dehydrogenase, 3 beta- and steroid delta-isomerase 2)
- Kcnab1 (potassium voltage-gated channel, shaker-related subfamily, beta member 1)
- Kcnab2 (potassium voltage-gated channel, shaker-related subfamily, beta member 2)
- Kcnab3 (potassium voltage-gated channel, shaker-related subfamily, beta member 3)
- Miox (myo-inositol oxygenase)
- Rdh1 (retinol dehydrogenase 1 (all trans))
- Rdh10 (retinol dehydrogenase 10 (all-trans))
- Rdh11 (retinol dehydrogenase 11)
- Rdh12 (retinol dehydrogenase 12)
- Rdh13 (retinol dehydrogenase 13 (all-trans and 9-cis))
- Rdh14 (retinol dehydrogenase 14 (all-trans and 9-cis))
- Rdh16 (retinol dehydrogenase 16)
- Rdh16f2 (RDH16 family member 2)
- Rdh19 (retinol dehydrogenase 19)
- Rdh5 (retinol dehydrogenase 5)
- Rdh7 (retinol dehydrogenase 7)
- Rdh8 (retinol dehydrogenase 8)
- Rdh9 (retinol dehydrogenase 9)
- Sdr16c5 (short chain dehydrogenase/reductase family 16C, member 5)
- Sdr9c7 (4short chain dehydrogenase/reductase family 9C, member 7)
- Sord (sorbitol dehydrogenase)
